ZNF280B (Homo sapiens): relations recorded in curated interaction databases

ZNF280B interacts with ELAVL1 (BioGRID) [PMID 19322201]; PAXIP1 (BioGRID) [PMID 22990118]; PML (BioGRID) [PMID 34795231]; ZMYM2 (BioGRID) [PMID 32891193]; ZNF280A (IntAct/BioGRID) [PMID 28514442].